GO term: meiotic nuclear membrane microtubule tethering complex
Species: Rattus norvegicus
Database: Gene Ontology annotations
Description: A nuclear membrane protein complex which connects the nuclear outer and inner membranes together, and links links the nuclear lumen to cytoplasmic microtubules during meiosis.
Identifier: GO:0034993
Synonyms: LINC complex; LInker of Nucleoskeleton and Cytoskeleton complex; SUN-KASH complex
Parent terms: is a nuclear membrane microtubule tethering complex; part of microtubule organizing center attachment site
Aspect: cellular component
Evidence codes: IBA biological aspect of ancestor; IEA electronic annotation; ISO sequence orthology

Genes annotated directly (8):
- Clmn (calmin): part of, IBA
- Irag2 (inositol 1,4,5-triphosphate receptor associated 2): part of, ISO
- Spag4 (sperm associated antigen 4): part of, IBA
- Sun1 (Sad1 and UNC84 domain containing 1): part of, IBA; IEA; ISO
- Sun3 (Sad1 and UNC84 domain containing 3): part of, ISO
- Sun5 (Sad1 and UNC84 domain containing 5): part of, IBA
- Syne1 (spectrin repeat containing nuclear envelope protein 1): part of, ISO
- Syne4 (spectrin repeat containing nuclear envelope family member 4): part of, IEA; IBA; ISO

Genes annotated directly: part of, IEA; ISO (4):
Kash5 Syne2 Syne3 Sun2
